Organism: Gallus gallus
Source: Gene Ontology annotations
Aspect: biological process
Evidence codes: IEA electronic annotation

Genes annotated directly: involved in, IEA (4):
- CBFA2T3 (CBFA2/RUNX1 translocation partner 3)
- IDE (insulin degrading enzyme)
- TRPV4 (transient receptor potential cation channel subfamily V member 4)
- GLTSCR2 (glioma tumor suppressor candidate region gene 2)

Further genes annotated to more specific terms (8):
SLC25A33, ETFRF1, PPIF, MLXIPL, PINK1, ISCU, SIRT3, PARK7

GO term: regulation of aerobic respiration
Any process that modulates the frequency, rate or extent of aerobic respiration.
Identifier: GO:1903715
Parent terms: is a regulation of cellular respiration
Regulates: regulates aerobic respiration
Child terms with annotated genes: regulation of oxidative phosphorylation (6); regulation of mitochondrial electron transport, NADH to ubiquinone (2)
